Organism: Sus scrofa
Source: Gene Ontology annotations
Aspect: biological process
Evidence codes: IBA biological aspect of ancestor; IEA electronic annotation; ISS sequence or structural similarity

Genes annotated directly (4):
- KRT25 (keratin 25): involved in, IBA
- KRT27 (keratin 27): involved in, IBA
- KRT28 (keratin 28): involved in, IBA
- TGFB2 (transforming growth factor beta 2): involved in, ISS

Genes annotated directly: involved in, IEA (7):
WNT10A, RHBDF2, DSC1, KRT71, KDSR, KRT17, DLX3

GO term: hair follicle morphogenesis
The process in which the anatomical structures of the hair follicle are generated and organized.
Identifier: GO:0031069
Parent terms: is a anatomical structure morphogenesis; is a hair cycle process; part of hair follicle development; part of epidermis morphogenesis
